microRNA set: positive regulation of protein kinase D signaling (GO:1903572)
Species: Rattus norvegicus
Database: miEAA, GO Annotations indirect mature

microRNAs (4):
- rno-miR-29a-3p
- rno-miR-29b-3p
- rno-miR-203a-3p
- rno-miR-150-5p
